Organism: Rattus norvegicus
Source: miEAA, miRBase Seed family mature

microRNAs (1):
rno-miR-187-5p

microRNA set: GGCUACA
